phenylethylamine catabolic process
Macaca mulatta, Gene Ontology annotations

The chemical reactions and pathways resulting in the breakdown of phenylethylamine, an amine with pharmacological properties similar to those of amphetamine, occurs naturally as a neurotransmitter in the brain, and is present in chocolate and oil of bitter almonds.

Identifier: GO:0019607
Synonyms: phenylethylamine breakdown; phenylethylamine catabolism; phenylethylamine degradation
Parent terms: is a biogenic amine catabolic process; is a phenylethylamine metabolic process; is a primary amino compound catabolic process
Aspect: biological process
Evidence codes: IBA biological aspect of ancestor

Genes annotated directly (2):
- MAOB (monoamine oxidase B): involved in, IBA
- MAOA (monoamine oxidase A): involved in, IBA
